PMC3470785-NIHMS377161-supplement-14.pdf-354-ZNF521 ZNF521
Homo sapiens, Enrichr library Rummagene transcription factors

Study: PMC3470785
Set type: gene sets mined from supplementary tables of open-access papers
Resource: https://rummagene.com/

Genes (25):
- ADCYAP1R1 (ADCYAP receptor type I)
- CISD2 (CDGSH iron sulfur domain 2)
- CISD3 (CDGSH iron sulfur domain 3)
- DPY19L4 (dpy-19 like 4)
- FAM114A1 (family with sequence similarity 114 member A1)
- FAM20C (FAM20C golgi associated secretory pathway kinase)
- FCHSD1 (FCH and double SH3 domains 1)
- FOXK1 (forkhead box K1)
- GJA5 (gap junction protein alpha 5)
- MBOAT2 (membrane bound glycerophospholipid O-acyltransferase 2)
- PALM2AKAP2 (PALM2 and AKAP2 fusion)
- PRPF40A (pre-mRNA processing factor 40A)
- PRRX1 (paired related homeobox 1)
- PWWP2A (PWWP domain containing 2A)
- QSOX1 (quiescin sulfhydryl oxidase 1)
- SERF2 (small EDRK-rich factor 2)
- SLC27A1 (solute carrier family 27 member 1)
- SNTB2 (syntrophin beta 2)
- SNX18 (sorting nexin 18)
- SVBP (small vasohibin binding protein)
- TCAIM (T cell activation inhibitor, mitochondrial)
- TNRC18 (trinucleotide repeat containing 18)
- UNC13D (unc-13 homolog D)
- USP37 (ubiquitin specific peptidase 37)
- ZNF521 (zinc finger protein 521)
